GO term: response to estrogen
Species: Sus scrofa
Database: Gene Ontology annotations
Description: Any process that results in a change in state or activity of a cell or an organism (in terms of movement, secretion, enzyme production, gene expression, etc.) as a result of stimulus by an estrogen, C18 steroid hormones that can stimulate the development of female sexual characteristics.
Identifier: GO:0043627
Synonyms: response to estrogen stimulus; response to oestrogen stimulus
Parent terms: is a response to hormone
Child terms with annotated genes: cellular response to estrogen stimulus (13)
Aspect: biological process
Evidence codes: IBA biological aspect of ancestor; IEA electronic annotation; ISS sequence or structural similarity

Genes annotated directly (6):
- GHRL (ghrelin and obestatin prepropeptide): involved in, IEA; ISS
- ZNF366 (zinc finger protein 366): involved in, IBA; IEA
- CITED4 (Cbp/p300 interacting transactivator with ED-rich tail 4): involved in, IBA
- CITED2 (Cbp/p300 interacting transactivator with Glu/Asp rich carboxy-terminal domain 2): involved in, IBA
- CITED1 (Cbp/p300 interacting transactivator with Glu/Asp rich carboxy-terminal domain 1): involved in, IBA; IEA
- LOC102167213 (cbp/p300-interacting transactivator 4-like): involved in, IBA

Genes annotated directly: involved in, IEA (13):
GATA3, KRT19, BCAS3, TRIM25, CD24, METTL1, ESR1, SLC34A2, EP300, GHRHR, RBBP5, GSTM3, ASH2L

Further genes annotated to more specific terms (11):
ARID5A CDK12 CRHBP MIR493 OCSTAMP PELP1 RARA SERPINB9 SFR1 SFRP1 TRIM24
